Organism: Homo sapiens
Source: Harmonizome dataset GeneRIF Biological Term Annotations
Set type: biological term
Association: gene-biological term associations from literature-supported statements describing functions of genes
Measurement: association by literature curation

Genes (64):
ADAMTS13, AICDA, ANXA2, ANXA5, APCS, APOH, AR, CCL11, CCL3, CD22, CD27, CD38, CD40, CD40LG, CD7, CNR2, CRP, CRYGD, CSF2, CXCL8, DSG1, F2, FBN1, FCGR2B, FCGR3A,
FCMR, FPR2, GNRH1, HLA-DRB1, HSH2D, HSPA5, IFNG, IGHD, IL10, IL15, IL1B, IL1RN, IL2, IL6, IRAK4, LGALS1, MAG, MUC1, MYD88, NEWENTRY, NFATC1, PIGR, PIK3CD, PLA2G7, RNU1-4,
SCAF11, SEL1L, SFTPD, STAT3, STAT5A, STAT5B, STOML2, SYK, SYVN1, TCL1A, TNF, TNFSF13, U2AF1, ZAP70

Gene list: igm
